Organism: Mus musculus
Source: Mouse Genome Informatics, Mammalian Phenotype annotations of single-gene genotypes

Genes whose perturbation gives this phenotype (13):
- Cpeb1 (cytoplasmic polyadenylation element binding protein 1): Cpeb1<tm1Rcht>/Cpeb1<tm1Rcht> PMID:11702780
- Osr1 (odd-skipped related transcription factor 1): Osr1<tm1Jian>/Osr1<tm1Jian> PMID:16223478
- Trp63 (transformation related protein 63): Trp63<tm1Fmc>/Trp63<tm1Fmc> PMID:12368184
- Pbx3 (pre B cell leukemia homeobox 3): Pbx3<tm1b(EUCOMM)Wtsi>/Pbx3<+>
- Nhlh2 (nescient helix loop helix 2): Nhlh2<tm1b(KOMP)Mbp>/Nhlh2<tm1b(KOMP)Mbp>
- Mad2l2 (MAD2 mitotic arrest deficient-like 2): Mad2l2<tm1.1Mpz>/Mad2l2<tm1.1Mpz> PMID:24009519
- Wt1 (WT1 transcription factor): Wt1<tm1Mlh>/Wt1<tm1Mlh> PMID:18040647
- Emx2 (empty spiracles homeobox 2): Emx2<tm1Sia>/Emx2<tm1Sia> PMID:9165114
- Nr5a1 (nuclear receptor subfamily 5, group A, member 1): Nr5a1<tm1Enl>/Nr5a1<tm1Enl> PMID:8563022; Nr5a1<tm1Jmi>/Nr5a1<tm1Jmi> PMID:7479914; Nr5a1<tm1Klp>/Nr5a1<tm1Klp> PMID:8187173; 1 more
- Tet1 (tet methylcytosine dioxygenase 1): Tet1<Gt(RRG140)Byg>/Tet1<Gt(RRG140)Byg> PMID:23151479
- Kiss1r (KISS1 receptor): Kiss1r<tm1.1(KOMP)Vlcg>/Kiss1r<tm1.1(KOMP)Vlcg>
- Lhx9 (LIM homeobox protein 9): Lhx9<tm1Lmgd>/Lhx9<tm1Lmgd> PMID:10706291
- Lhx1 (LIM homeobox protein 1): Lhx1<tm1Bhr>/Lhx1<tm1Bhr> PMID:7700351

Phenotype: absent ovary
absence of the female reproductive gland containing the germ cells
Identifier: MP:0003578
Synonyms: bilateral ovarian agenesis; bilateral ovarian aplasia; female agonadism
Parent terms: is a abnormal ovary morphology; is a agonadal
